GO term: regulation of autophagy of mitochondrion
Species: Homo sapiens
Database: Gene Ontology annotations
Description: Any process that modulates the frequency, rate or extent of mitochondrion degradation by an autophagic process.
Identifier: GO:1903146
Parent terms: is a regulation of autophagy
Regulates: regulates autophagy of mitochondrion
Child terms with annotated genes: regulation of mitophagy (46); negative regulation of autophagy of mitochondrion (9); positive regulation of autophagy of mitochondrion (26)
Aspect: biological process
Evidence codes: IEA electronic annotation; NAS non-traceable author statement; TAS traceable author statement

Genes annotated directly (6):
- ATP13A2 (ATPase cation transporting 13A2): involved in, TAS PMID:25548531
- HAX1 (HCLS1 associated protein X-1): involved in, TAS PMID:24522549
- HDAC6 (histone deacetylase 6): involved in, TAS PMID:25548531
- HTRA2 (HtrA serine peptidase 2): involved in, TAS PMID:24522549; IEA
- PINK1 (PTEN induced kinase 1): involved in, TAS PMID:21563316
- VDAC1 (voltage dependent anion channel 1): involved in, NAS PMID:20098416

Further genes annotated to more specific terms (45):
- ADCY10 (adenylate cyclase 10)
- AMBRA1 (autophagy and beclin 1 regulator 1)
- ATP5IF1 (ATP synthase inhibitory factor subunit 1)
- BNIP3 (BCL2 interacting protein 3)
- BNIP3L (BCL2 interacting protein 3 like)
- CAMKK2 (calcium/calmodulin dependent protein kinase kinase 2)
- CDC37 (cell division cycle 37, HSP90 cochaperone)
- CERS1 (ceramide synthase 1)
- CSNK2A2 (casein kinase 2 alpha 2)
- CTTN (cortactin)
- CUL1 (cullin 1)
- DELE1 (DAP3 binding cell death enhancer 1)
- DNM1L (dynamin 1L)
- EIF2AK1 (eukaryotic translation initiation factor 2 alpha kinase 1)
- FBXL4 (F-box and leucine rich repeat protein 4)
- FBXO7 (F-box protein 7)
- FBXW7 (F-box and WD repeat domain containing 7)
- FKBP8 (FKBP prolyl isomerase 8)
- FZD5 (frizzled class receptor 5)
- GSK3A (glycogen synthase kinase 3 alpha)
- HK2 (hexokinase 2)
- HTT (huntingtin)
- HUWE1 (HECT, UBA and WWE domain containing E3 ubiquitin protein ligase 1)
- IRGM (immunity related GTPase M)
- MUL1 (mitochondrial E3 ubiquitin protein ligase 1)
- NOD2 (nucleotide binding oligomerization domain containing 2)
- PARK7 (Parkinsonism associated deglycase)
- PARL (presenilin associated rhomboid like)
- PPTC7 (protein phosphatase targeting COQ7)
- PRKN (parkin RBR E3 ubiquitin protein ligase)
- RBX1 (ring-box 1)
- SKP1 (S-phase kinase associated protein 1)
- SLC25A4 (solute carrier family 25 member 4)
- SLC25A5 (solute carrier family 25 member 5)
- SREBF1 (sterol regulatory element binding transcription factor 1)
- SREBF2 (sterol regulatory element binding transcription factor 2)
- STUB1 (STIP1 homology and U-box containing protein 1)
- TOMM7 (translocase of outer mitochondrial membrane 7)
- TSC2 (TSC complex subunit 2)
- TSPO (translocator protein)
- UBE2A (ubiquitin conjugating enzyme E2 A)
- USP30 (ubiquitin specific peptidase 30)
- USP36 (ubiquitin specific peptidase 36)
- VPS13C (vacuolar protein sorting 13 homolog C)
- VPS13D (vacuolar protein sorting 13 homolog D)
